# Choledocholithiasis

Organism: Homo sapiens
Source: Harmonizome dataset DisGeNET Gene-Disease Associations
Set type: disease
Association: gene-disease associations curated from genetic association studies
Measurement: genetic association by data aggregation from genome-wide association and other genetic association studies

Genes (12):
ACCS, ACSS2, ASPG, GPT, LOC101060233, MAP3K8, OPN1MW, OPN1MW2, PLA2G15, SS18L1, SULT1E1, UGT1A1

Link: https://www.disgenet.org/browser/0/1/0/C0701818
